Organism: Homo sapiens
Source: GenCC gene-disease validity submissions

Genes (2):
- TLN1 (talin 1): moderate (autosomal dominant, PanelApp Australia) PMID:30888838 PMID:35861643
- TSR1 (TSR1 ribosome maturation factor): limited (autosomal dominant, PanelApp Australia) PMID:31296287 PMID:31296288

Disease: idiopathic spontaneous coronary artery dissection
Identifier: MONDO:0007385
